Organism: Homo sapiens
Source: Enrichr library DisGeNET
Set type: genes associated with a disease
Resource: https://www.disgenet.org

Genes (20):
CTSS F9 CEBPA RET DMP1 ALOX5AP TAS2R38 STC2 CD274 MYC PCNA TP53 CLCA3P PTCH1 H2AX IL18BP IRF1 CCDC6 NTRK1 BRAF

Gene list: Neoplasms, Radiation-Induced
